Pitx1 (paired-like homeodomain transcription factor 1)
Mus musculus, ChIP-Atlas target genes

Method: ChIP-seq peaks within 1 kb of the transcription start site, averaged over public experiments; at most 1,000 genes are listed

Genes ranked by mean peak score (1000):
Gtf2ird1, Eif1ad, Banf1, Asmt, Sspn, Krr1, BC107364, Eif5a2, Prcp, Ddias, Mettl3, Ska2, Prr11, Hoxa9, Stk11ip, Bmal1, Pnkd, Tbkbp1, Gm5165, Scg2, Pus3, Ddx25, Ufsp2, Cfap96, Acaa1a,
Myh6, Surf6, Mettl8, Dcaf17, Cdk5r2, H4f16, Nfkbiz, Tnni2, Zfp623, Pcyt1b, Klhl18, Kif9, Lrr1, Atg12, Ap3s1, Hoxc5, Hax1, Tril, Ogdh, Itfg2, Stil, Ankrd40, Homer3, C1qtnf12, Jmjd1c,
Khsrp, Gpx8, Zfp960, Xxylt1, Sulf1, Pex5l, Oasl1, Tnrc18, Asf1b, Snrpd3, Gucd1, Nudt13, A2m, Stox2, Sec13, Gga1, Mtfr1l, Ppip5k2, Gin1, Poc5, Pigs, Myd88, Ncoa2, Cntn4, Phyhd1,
Msra, Med25, Polr2e, Atp5mj, Gjc1, Tnrc6b, Calr3, 1700030K09Rik, Rabl3, Gtf2e1, Gabpb2, Adnp, Efs, Kazald1, Hmgcll1, Clcn4, Plpp3, Acyp1, Pde4b, C330018D20Rik, Zfp609, Cwc25, Col9a1, Add1, Ptrhd1,
Cenpo, Rfk, Ptpn3, Abcf2, Lmo3, Map3k14, Agbl5, Knl1, Prepl, Camkmt, Ric3, Mrpl28, Clasp1, Drosha, 6030458C11Rik, Tigd2, Mob3a, Izumo4, Zfp13, Snrpc, Thyn1, Acad8, Cimap3, Cntnap2, Mtf2,
Trim11, Gm973, Txnl4b, Dhx38, Pcnx3, Map3k11, Polg, Utp3, Fzd2, Frem1, Dusp6, Vps28, Tex14, Atg4c, Rpf1, Alx3, Mrln, Lmln, Nup205, Cwc22, Zfp622, Ttc41, Trmt112, Prdx5, Hsp90b1,
Riok2, Cpsf6, Mt1, N4bp2l2, Fgd4, Rbm12b2, Fsbp, Tmem88, Tmem47, Ell2, Rps29, Uba5, Acad11, Rpl10a, Rps7, Mrps28, Cox7a2l, Nfatc2ip, Msrb2, Sp2, Arg1, Tbc1d32, Alyref2, Sft2d1, Zfp97,
Mapk6, Bdnf, Phc2, Cdk12, Hsbp1, Cenpu, Disp1, Cltc, Zmym4, Mad2l1bp, Dad1, Abhd4, Wtap, Pde12, Npc1, Actl6a, Dcp1a, Ttll9, Polr3k, Eef1a1, Gm51425, Hmgb2, Brf2, Srsf7, Radil,
Kmt2d, Sbk1, Tomt, Lamtor1, Nme5, Trip4, Rnf5, Mafb, Egf, Pigo, Dtwd2, Med16, Ccdc12, Camk1g, Spry4, H4c18, Pdpn, Gsto1, Taf5, Setx, Prdm4, Dcn, Gm38396, Mrps30, Nmt1,
Dcaf11, Naa50, Atp6v1a, Tma7, Rab3il1, Ccdc51, Siral2, Mad2l1, Kctd5, Smtnl2, Slc4a2, Pth1r, Ttc33, Kbtbd3, Aasdhppt, Trim12c, Slc35b1, Tbp, Zbtb6, Tmed10, Pip4p2, Men1, E2f2, Ptgr2, Spr,
Bbs4, Tsr1, Sgsm2, Tmem138, Cyb561a3, Nt5c3, Imp4, Vma22, Mbd6, Grcc10, Rspry1, Psme3ip1, Elmo2, Tomm20, Rad51ap1, Ppp4r2, Ferry3, Msl2, Hnrnpul1, Tspan31, Cstf3, Ccdc126, Stra6l, Trib1, Ptbp1,
Rap2a, Sfi1, Arnt, Nqo1, Fam149a, Cdc50b, Zfp955a, Psma1, Bcar3, Npepps, Ubxn6, Hdgfl2, Sap30bp, Recql5, Nhsl1, H3c15, H3c14, H2ac19, H2ac18, Eif2ak3, Dhrs7b, Tcf3, Myo10, Gpr108, Sbno1,
Sat2, Cmtm6, Pnn, Fam219a, Dnai1, Bdh2, Marcks, Gas1, H2bc6, H1f4, Atxn7l1, Polr3b, Arid1a, Slc1a5, Exosc4, Zfp871, P3h2, Sp1, Ing4, Calm2, Adsl, Laptm4a, Cdk2ap1, Nufip2, Lactb,
Arhgap32, Pef1, Phyhipl, Omd, Eapp, Zeb2, Mpdu1, Pla2g4a, Peak1, Hmg20a, Kmt5b, Gm13290, Gm13289, Gm13285, Hjurp, A730008H23Rik, Xrcc4, Tmem167, Vstm2l, Lamb2, Top1, Ints6, Gprasp1, Armcx5, Syt3,
Srgap2, Fam72a, Sorbs2, Eif5a, Ssbp1, Rdm1, Tmem109, Ssbp2, Pemt, Ltbp1, Thoc3, Maz, Paf1, Med29, Smim14, Cd83, Smpd4, Rpl32, Rfx5, Srsf11, Lrrc40, Sc5d, Mphosph8, Prune1, Mindy1,
H2bc4, H2ac6, Tmco1, Pebp1, Tsc22d1, Tbc1d22a, Phkg2, Msantd4, Pdgfra, Lrrc8a, Nup62, Il4i1b, Atf5, Mindy4, Bcl7a, Ankhd1, Ints10, Zfp729a, Vps52, Rps18, Jade1, Trappc9, Fbxo11, Dazap2, Arx,
Znhit6, Or4e5, Glt8d2, Dolpp1, Kctd13, Ikbkg, Fam181b, Pan2, Bcl9, Rbms1, Miip, Fv1, Fgf7, Ist1, Ptcd3, Polr1a, Chchd2l2, Cdiptos, Cdipt, Abca8b, Sdr42e1, Kat7, Cyc1, Itgb3bp, Efcab7,
Vps45, Lrif1, 1110038F14Rik, Poldip3, Fbxw9, Idh1, Cox18, Drg2, Vps72, Usp48, Peli2, Hspa4, Helb, Gripap1, Flad1, Csnk1g1, Hscb, Cutal, Chek2, Ube2i, Tada3, Arpc4, Ddrgk1, Crebzf, Mmut,
Marchf6, Cenpq, Zfp454, Map4, Urb2, Taf5l, Taf1, Smim19, Slc20a2, Zswim1, Gpm6a, Fmc1, Ccar1, Triqk, Tob2, Rad54l, Ostc, Zfp780b, Plin3, L3mbtl2, Dnmbp, Spred2, Pcna, Tpp2, Tbc1d14,
Stat3, Rps26, Arhgap28, Anapc15, Flcn, Cln8, Pold4, Frzb, Rmnd1, Kbtbd6, Fdxr, Dcph1, Nkd1, Tcf12, Mlf2, Irgq, Dab2ip, Zswim8, Psmf1, Jam2, Gabarapl2, Zfp791, Tet3, Gsta13, Aff4,
Xrn2, B4gat1, Zfp574, Zfp184, Med23, Slc31a1, Rps8, Fkbp15, Dis3l, Phykpl, H3c6, Pitrm1, Pheta1, Meox2, Zfp128, Zdhhc6, Vti1a, Ube2c, Postn, Zkscan5, Uba52, Rcan1, Nop53, Ints4, Acin1,
1700123O20Rik, Rmc1, Nhlrc2, H4c17, Dclre1a, Rhobtb2, Polr3e, Cabcoco1, Prr14, Abhd11, Rpa2, Psen1, Kdm3a, Nsun5, Caps2, Ppfibp2, Nfkbil1, Eif3f, Atp6v1g2, Ruvbl1, Psmg3, Pik3r2, Colgalt1, Tcea1, Slc45a3,
Slc25a25, Rusf1, Cdc23, Poc1a, Fhl3, Zfp955b, Nup85, Cnpy2, Dnaaf10, Pno1, Rps6, Ppp1r11, Nat14, Slc12a9, Anp32e, Vcf2, Nvl, Kdm4a, Ccar2, Fyco1, Fgfr3, Shroom3, Rtn4, Mtbp, Mrpl13,
Atp6v1e1, A130010J15Rik, Copz1, Rbms2, Cfap298, C2cd2l, Slc25a10, Plxdc1, Nras, Krt35, Igsf10, Dctn1, Cenpt, Zfp608, Arhgap11a, Asb16, Calcrl, Zfp719, Sdc2, Ppp1r37, Eif3c, Usp1, Trip12, Tcerg1, Sema3a,
Sart1, Fmo6, Fbxo36, Rgl1, Atad1, Ptpn23, Pou2f1, Tmem205, Phax, Mrpl3, Ccdc159, Ambra1, Aldh7a1, Smarcd2, Sh3bp5, Ptdss1, Mterf3, Metap2, Hells, Evi5l, Zcchc24, Prmt5, Actb, Lsm4, Zbtb45,
Tti2, Psmd5, Ankrd54, Snx11, Slx4ip, Mkks, Lta4h, Gtf3c6, Gcc1, Cnot10, Zfand6, Vcp, Rangap1, Ing2, Atf2, Smim26, Psmg1, Zfp408, Tsku, Med6, Ift27, H4c1, H3c1, Ufl1, Tmem267,
Lhx9, Pgcka1, Faap20, Atg10, Dbr1, Cerkl, Atf4, Ankrd13c, Phc1, Hvcn1, Ccdc107, Rab43, Hnrnpc, Vwa8, Trim2, Rps19, Ppp6r3, Mnd1, Inka1, Vps50, Srrt, Nicn1, Celf2, Card14, Tstd2,
Pramel12, Ncbp1, Mex3c, Mapkapk5, Egr1, Bcl2l12, Rfx1, Ing1, H1f2, Ndufs3, Kbtbd4, Txnl1, Supt7l, Slc4a1ap, Gm13288, Tonsl, Ubb, Tmc7, Zscan22, Zc3h6, Miga1, Spata31e2, Strn4, Slc16a7, Golga7,
Fkrp, Clec12a, Cep41, Zfp180, Stk35, Phf12, Ndufb3, Hexim2, Got1, Hycc2, Tmem242, Pot1a, Elf5, Zfp658, Stx5a, Tex54, Shld1, Esr1, Zfp110, Tecr, Slc35e4, Rai1, Pak1ip1, Tmem218, Pdha1,
Apool, Aggf1, Slc16a14, Sumf1, Eps15l1, Dux, Casz1, Slc29a2, Nat10, Mcfd2, Eid2, Pym1, Tmeff1, Tia1, Ss18l2, Pus10, G6pdx, Cs, Atp6ap1, Gm6712, Etfrf1, Elavl2, Clec2d, Dnai7, Arl15,
H3c7, Topbp1, Mmgt2, Lrrc75a, Adgrl1, Rmnd5b, Nemf, Eif3d, Slc25a32, Rtl3, Erich1, Dcaf13, Commd4, Acad12, A530016L24Rik, Crcp, Cep120, Tprkb, Slc18b1, Pkia, Pex12, Ncam1, Nat8f1, Mospd3, Gpn3,
Fam216a, Cdk20, Rbks, Heatr1, Babam2, Aloxe3, Tufm, Man2c1, Kifbp, Shmt1, Rpl5, Nck2, Aftph, Rpl22, Fkbp14, Cntln, Bmp5, 2410002F23Rik, Zfp120, H3c8, Cbx5, Rnf150, Prrx1, Wbp2, Tpmt,
Srek1, Kdm1b, Aldh4a1, Slc39a13, Oaf, Eif4a1, E2f1, Riok1, Gng2, Cage1, Bend3, Pak6, Kif22, Itprip, Ccni, Atp6v0d1, 2010109A12Rik, Cops6, Wdr6, Plekhg1, Kpna6, Fam174c, Cox16, Tnpo3, Rps5,
Pdlim5, Gmnc, Eps15, Slc38a9, Slc25a51, Setd2, Lhfpl1, Ccng2, Mvb12a, Gm13287, Cep85, Senp8, Ndufa12, Myo9a, Zcchc8, Slc16a13, Ppia, Ago2, Zfp553, Urm1, Tmem126a, Slc35a1, Magi1, Zkscan2, Zc3hc1,
Ube3b, Rbm42, Kctd10, Icam4, Cnot1, Suco, Strip1, Rpl39, Napg, Maml1, Tfpt, Siva1, Rnf220, Prpf31, Pkm, Ndufs8, Emc7, Dse, Tyk2, Timm9, Tgfa, Sugct, Phf21b, Ogn, Mplkip,
2700049A03Rik, Zwilch, Tut7, Slitrk6, Rpl4, Prpf18, Pigm, Otud3, Kmt5c, Galk2, Cops2, Arid4a, Ube2j1, Tysnd1, Ttc32, Slc39a9, Rcn3, Rbm25, Rbbp5, Il11ra1, Gadd45gip1, Erh, Chchd3, Ascc3, Zdhhc5,
Mnat1, Ftl1, Vps33b, Spop, Med24, Hivep1, Usp39, Stra6, Bud13, Acp2, Zswim6, Cbll1, Asb4, Snrnp200, Kdm5a, 1810024B03Rik, Mtln, Ino80c, Tedc1, Taf6l, Ivd, Fam53c, Zfp62, Tmx2, Stap2,
Mpnd, Med19, Hexim1, Ddx19a, Trmo, Or5c1, Mrpl48, Cnot6l, Fap, Dcp2, Fdxacb1, Cfap68, Zcwpw1, Tmx1, Slc6a5, Ric8b, Ptges2, Nol6, Naaa, Mepce, Ints9, Hmbox1, Tbc1d10b, Smarcc1, Pgghg,
Mylpf, Enpp2, Tomm40l, Chac2, Apoa2, Vrk1, Tbl1xr1, Rad9a, Pcbd2, H3c13, H2bc18, Gm2237, Zfp810, Rab3ip, Fut10, Smarca2, Fem1c, Zzef1, Dnai3, Snrnp70, Sdhaf3, Dhx34, Cyb5d2, Dnajb12, Banp,
Wdr75, Slc33a1, Actr1a, Shox2, Ppan, Pcbp2, Lclat1, H4c6, Coq8b, 1810009A15Rik, Rtn3, Pnpla6, Fads2, Cc2d1b, S1pr1, Nlk, Hnrnph1, Focad, Dhodh, Arhgef17, Taf13, Pum2, Pkd1, Oma1, Nrde2
